Organism: Mus musculus
Source: TISSUES (Jensen lab), knowledge channel; confidence from 1 to 5
Aspect: BrendaTissueOBO

Genes annotated directly (2):
- Fpr3 (formyl peptide receptor 3): confidence 4, UniProtKB-RC
- Glg1 (golgi apparatus protein 1): confidence 4, UniProtKB-RC

Term: neutrophil
A granulocyte that is the chief phagocytic white blood cell of the blood.
Identifier: BTO:0000130
Parent terms: is a granulocyte; is a phagocyte
